SPNS1
Homo sapiens, miEAA, miRTarBase mature

microRNAs (36):
- hsa-miR-1227-3p
- hsa-miR-1914-3p
- hsa-miR-204-5p
- hsa-miR-211-5p
- hsa-miR-224-3p
- hsa-miR-3156-5p
- hsa-miR-3184-5p
- hsa-miR-3662
- hsa-miR-423-5p
- hsa-miR-4446-5p
- hsa-miR-4467
- hsa-miR-4710
- hsa-miR-4716-3p
- hsa-miR-4729
- hsa-miR-4735-5p
- hsa-miR-4755-5p
- hsa-miR-4775
- hsa-miR-495-3p
- hsa-miR-5006-3p
- hsa-miR-503-5p
- hsa-miR-5194
- hsa-miR-522-3p
- hsa-miR-5688
- hsa-miR-5696
- hsa-miR-590-3p
- hsa-miR-623
- hsa-miR-625-5p
- hsa-miR-642a-5p
- hsa-miR-6734-3p
- hsa-miR-6734-5p
- hsa-miR-6738-5p
- hsa-miR-6770-3p
- hsa-miR-6794-5p
- hsa-miR-6820-5p
- hsa-miR-6832-3p
- hsa-miR-8066
